Organism: Mus musculus
Source: Gene Ontology annotations
Aspect: biological process
Evidence codes: IEA electronic annotation; IEP expression pattern; IGI genetic interaction; IMP mutant phenotype; ISS sequence or structural similarity

Genes annotated directly (5):
- Dll1 (delta like canonical Notch ligand 1): acts upstream of or within, IMP PMID:14960495
- Cobl (cordon-bleu WH2 repeat): involved in, IEP PMID:7586755
- Meox2 (mesenchyme homeobox 2): acts upstream of or within, IGI with Meox1 PMID:12925591 | involved in, IEA
- Ripply1 (ripply transcriptional repressor 1): involved in, ISS
- Meox1 (mesenchyme homeobox 1): acts upstream of or within, IGI with Meox2 PMID:12925591 | involved in, IEA

GO term: somite specification
The process in which individual somites establish identity during embryogenesis.
Identifier: GO:0001757
Parent terms: is a segment specification; is a embryonic pattern specification; part of somitogenesis
